Organism: Homo sapiens
Source: Enrichr library Virus-Host PPI P-HIPSTer 2020
Set type: human proteins that interact, or are predicted to interact, with a virus or viral protein
Resource: http://phipster.org/

Genes (19):
- SRC (SRC proto-oncogene, non-receptor tyrosine kinase)
- YWHAQ (tyrosine 3-monooxygenase/tryptophan 5-monooxygenase activation protein theta)
- BRCA1 (BRCA1 DNA repair associated)
- ELAVL1 (ELAV like RNA binding protein 1)
- TERF2 (telomeric repeat binding factor 2)
- YWHAH (tyrosine 3-monooxygenase/tryptophan 5-monooxygenase activation protein eta)
- TRIB3 (tribbles pseudokinase 3)
- GRB2 (growth factor receptor bound protein 2)
- BAG3 (BAG cochaperone 3)
- STAT1 (signal transducer and activator of transcription 1)
- TERF1 (telomeric repeat binding factor 1)
- YWHAZ (tyrosine 3-monooxygenase/tryptophan 5-monooxygenase activation protein zeta)
- YWHAB (tyrosine 3-monooxygenase/tryptophan 5-monooxygenase activation protein beta)
- CD8A (CD8 subunit alpha)
- YWHAG (tyrosine 3-monooxygenase/tryptophan 5-monooxygenase activation protein gamma)
- ESR1 (estrogen receptor 1)
- APP (amyloid beta precursor protein)
- YWHAE (tyrosine 3-monooxygenase/tryptophan 5-monooxygenase activation protein epsilon)
- RB1 (RB transcriptional corepressor 1)

Gene list: Ebola virus - Mayinga, Zaire, 1976 polymerase (gene: L)
